Gene set: Hypothyroidism
Species: Homo sapiens
Database: Harmonizome dataset dbGAP Gene-Trait Associations
Description: A deficiency of thyroid hormone. (Experimental Factor Ontology, EFO_0004705)
Set type: trait
Association: gene-trait associations curated from genetic association studies
Measurement: genetic association by data aggregation from genome-wide association and other genetic association studies

Genes (10):
- SH2B3 (SH2B adaptor protein 3)
- VAV3 (vav guanine nucleotide exchange factor 3)
- LINC01387 (long independently transcribed non-coding RNA 1387)
- PDE8B (phosphodiesterase 8B)
- INSR (insulin receptor)
- ZNF804B (zinc finger protein 804B)
- CTLA4 (cytotoxic T-lymphocyte associated protein 4)
- ASIC2 (acid sensing ion channel subunit 2)
- C1QTNF6 (C1q and TNF related 6)
- MTF1 (metal regulatory transcription factor 1)
